Gene set: Mitochondrial complex I deficiency
Species: Homo sapiens
Database: Enrichr library Jensen DISEASES
Set type: genes associated with a disease
Resource: http://diseases.jensenlab.org/

Genes (24):
- NDUFA11 (NADH:ubiquinone oxidoreductase subunit A11)
- MT-ND4L (mitochondrially encoded NADH 4L dehydrogenase)
- JPH1 (junctophilin 1)
- NDUFS4 (NADH:ubiquinone oxidoreductase subunit S4)
- TMEM126B (transmembrane protein 126B)
- NDUFS5 (NADH:ubiquinone oxidoreductase subunit S5)
- MTFMT (mitochondrial methionyl-tRNA formyltransferase)
- NDUFV1 (NADH:ubiquinone oxidoreductase core subunit V1)
- NDUFS6 (NADH:ubiquinone oxidoreductase subunit S6)
- NDUFS2 (NADH:ubiquinone oxidoreductase core subunit S2)
- NDUFAF1 (NADH:ubiquinone oxidoreductase complex assembly factor 1)
- NDUFAF6 (NADH:ubiquinone oxidoreductase complex assembly factor 6)
- NDUFA10 (NADH:ubiquinone oxidoreductase subunit A10)
- NDUFAF4 (NADH:ubiquinone oxidoreductase complex assembly factor 4)
- NDUFA1 (NADH:ubiquinone oxidoreductase subunit A1)
- ACAD9 (acyl-CoA dehydrogenase family member 9)
- COQ2 (coenzyme Q2, polyprenyltransferase)
- NDUFS8 (NADH:ubiquinone oxidoreductase core subunit S8)
- NDUFS1 (NADH:ubiquinone oxidoreductase core subunit S1)
- NDUFAF2 (NADH:ubiquinone oxidoreductase complex assembly factor 2)
- NUBPL (NUBP iron-sulfur cluster assembly factor, mitochondrial)
- NDUFAF3 (NADH:ubiquinone oxidoreductase complex assembly factor 3)
- NDUFV2 (NADH:ubiquinone oxidoreductase core subunit V2)
- NDUFB3 (NADH:ubiquinone oxidoreductase subunit B3)
